# UDP catabolic process

Organism: Canis lupus familiaris
Source: Gene Ontology annotations
Aspect: biological process
Evidence codes: IBA biological aspect of ancestor; IEA electronic annotation

The chemical reactions and pathways resulting in the breakdown of UDP, uridine (5'-)diphosphate.

Genes annotated directly (4):
- ENTPD6 (ectonucleoside triphosphate diphosphohydrolase 6): involved in, IBA
- ENTPD5 (ectonucleoside triphosphate diphosphohydrolase 5 (inactive)): involved in, IBA; IEA
- ENTPD7 (ectonucleoside triphosphate diphosphohydrolase 7): involved in, IBA; IEA
- ENTPD4 (ectonucleoside triphosphate diphosphohydrolase 4): involved in, IBA; IEA

Identifier: GO:0006256
Synonyms: UDP breakdown; UDP catabolism; UDP degradation
Parent terms: is a pyrimidine ribonucleoside diphosphate catabolic process; is a pyrimidine ribonucleotide catabolic process; is a UDP metabolic process
